Gene list: Subcortical Vascular Dementia
Species: Homo sapiens
Database: Harmonizome dataset DisGeNET Gene-Disease Associations
Link: https://www.disgenet.org/browser/0/1/0/C0393561
Set type: disease
Association: gene-disease associations curated from genetic association studies
Measurement: genetic association by data aggregation from genome-wide association and other genetic association studies

Genes (8):
- REN (renin)
- BCHE (butyrylcholinesterase)
- SDHAF1 (succinate dehydrogenase complex assembly factor 1)
- ACHE (acetylcholinesterase (Yt blood group))
- NEFL (neurofilament light chain)
- APOE (apolipoprotein E)
- NOTCH3 (notch receptor 3)
- PGF (placental growth factor)
